Kinase: SRPK1 (SRSF protein kinase 1)
Species: Homo sapiens
Database: KEA3, The Kinase Library library
Content: substrates predicted from peptide-array kinase motifs

Predicted substrates (636):
MTX1, UBR5, MVD, ZNF219, ASH1L, BAHD1, PCNT, CDK13, KIF3A, ARHGAP22, NSD1, DNAJB2, DYNC1LI2, MZT2B, EPS8L1, SLC7A6OS, CADPS2, MYO1E, MICALL2, TBX2, ARMCX6, CAMK4, ARHGEF18, PTPRF, NOP2,
ZCCHC17, SH2B2, SCAP, HEPACAM, SLC38A12, NCKAP5, PRM1, SHKBP1, HSF1, MAP2, CHERP, DRD4, CHRM1, CXCL16, XBP1, DNM3, DCLK1, CTNND1, NOL6, PPM1J, PROB1, ZFPM1, SYNE1, CROCC, CWC22,
CPAP, SYNE4, YLPM1, BCORL1, KHNYN, SLX4, ARHGEF12, PTPRA, FBRSL1, CHMP4C, ARHGEF11, SACK1B, NFATC4, MYO1F, FHIP1B, CHAMP1, ZSCAN29, MAP3K1, SCAF11, TJP1, PLEKHG5, PHLDB2, RSRC2, BDP1, RAB44,
PIK3AP1, ZNF638, PRP4K, TSC22D4, PRR12, INCENP, KPNA1, ARHGAP45, GRK2, IRF2BP2, HERC2, TNFRSF1A, PLEKHA6, SLAIN2, DSP, BUD13, FAT4, CAMSAP2, CGAS, FAM178B, MAST4, SHANK2, AFF4, MICALL1, HDAC5,
JAG2, SRSF2, ODF2, SETD1A, HEXIM1, IP6K1, NR2E3, CEP131, SYN1, MIER1, TACC2, ITPRID2, SRSF10, NKAP, ABL2, NCK2, BOD1L1, SRRM1, ATN1, DERPC, CDCA5, SPOP, SYNPO, EFCAB7, CDT1,
CDKL5, PGR, DONSON, EPB41L4B, MYRF, NFRKB, GLCCI1, OBSCN, PIANP, HUWE1, DAB2IP, ZC3H12A, CLASP2, NR1D1, BAIAP3, ADGRG1, CLIC6, GATA4, RGS14, RBM14, PHF6, BICDL1, PPHLN1, NOLC1, CYS1,
SPTBN1, DCX, PHACTR4, IRF2BPL, RBM39, PPME1, TERT, MISP3, PHF3, TBX21, SMTN, E4F1, KMT2E, NISCH, MAGI1, CRACDL, MCRIP2, PKMYT1, PPIL4, WDR62, HOXA4, PBRM1, INO80E, SHANK3, PLK4,
GRK3, MAST3, UBE4B, SRSF1, PAK4, RASSF1, PLEKHH2, SCX, HIF1A, SPAG1, CD244, BCLAF1, TCF20, RNPS1, DEF6, ZNF316, SLC18B1, SRSF9, MNX1, FAM111A, PLEKHA5, ABLIM1, BSN, ULK1, CDK11A,
PPP1R13L, MAP7, USB1, REM2, ASXL1, ZNF574, GPRIN1, PRPF38B, CASC3, CENPI, ABCB1, PRRC2A, TRIM2, RIMS2, RPS6KA4, ZC3HAV1, ARHGEF40, NELFB, ZFYVE26, SHROOM2, SPECC1L, EPB41L4A, IFT74, ARHGEF37, HR,
ZNF331, DCLRE1C, KATNA1, EPS8L3, DDX23, USP2, HNRNPU, PPP1CC, RBM12B, MED9, POLQ, PHLPP1, SATB2, RBM12, SYNPO2, UBR4, SAC3D1, SCNN1A, DOK7, RNF168, ZBTB48, EI24, DUSP9, INPP5J, RLIM,
PEG10, COL17A1, DACT3, CEP164, MPRIP, NAB2, BCR, SNPH, CACNG2, UHRF1, GFAP, PCNX3, RBM4, EFNB2, AUTS2, EXO1, SMARCC1, TJP2, CAMSAP1, YRDC, SCARF2, SRSF11, RBL2, TRIM3, GON7,
TTN, HPS3, FRY, RPRD2, BLTP3A, KAT5, RBAK, ZRSR2, KIF26A, KIF1B, GMIP, MLXIPL, SCAF1, SRSF4, NCKAP5L, MICAL3, CREBZF, ILDR1, FAM117B, CACHD1, HNRNPUL1, PALLD, PML, ASCL2, PRR36,
SP110, FBXO42, SHANK1, PITPNM2, BAZ1A, USP31, EIF4ENIF1, REV3L, CLASP1, CHAF1B, DNM1, NOM1, RIMBP2, SVIL, TLE2, SPINDOC, MAGI3, ATXN2, SYDE1, KMT2A, PPP1R18, COL1A1, GATAD2A, IRS4, MMP14,
SHROOM1, RASAL3, UBAC1, DISP2, TRIOBP, ARHGAP23, TRA2A, IRF2BP1, RBM15, SNX11, MAST1, KIF1A, CARMIL2, PLEKHG2, RBM8A, SACK1H, MYH7, ZFHX3, EOMES, BTBD7, GSE1, BOP1, CCNO, PLEKHO1, SYNPO2L,
SPEN, HNRNPK, MIA3, ADRB1, NIPBL, SPEG, ZFP91, HNRNPUL2, MTCL2, TBC1D10B, TRA2B, RBM23, PRICKLE3, MADD, AKAP17A, PROSER2, BAD, ZNF646, RFC1, ZNF318, PHC3, CARHSP1, LYSMD3, MAP3K11, RASAL2,
EXOC3L2, DGKZ, ANKRD6, CHKB, CDK11B, RBBP6, RASIP1, SLC35E1, DDIT4, NHSL1, ZBTB34, KANK1, YTHDC1, KDF1, ICE1, CEP135, ENOX1, MLLT6, RPS6, PARD3B, NEDD9, CDC25B, SIPA1L3, OIP5, EHBP1L1,
IFNAR2, NCOR1, LBR, PPP1CA, TBC1D2B, FIP1L1, TSC2, ARHGAP21, CDK12, ATP2B1, ATXN7L2, BICRA, TNRC6A, VTN, MAP1A, RASL11A, SMARCC2, CASKIN2, LCP2, AEBP2, TAF4, KIF1C, KIF19, NLGN2, ENOX2,
TRPC6, UBA6, ZNF853, AGAP3, H1-3, PPIP5K2, DAB1, TCF4, WIPF2, ZC3H3, INPP5E, SAAL1, ZFP36, ANAPC2, PRM2, KANSL3, SRSF6, ZDHHC5, FHOD1, OPHN1, GTF2I, SYNM, LHX2, CASKIN1, SMYD3,
AJM1, PRDM2, ZDHHC8, FAM117A, RIN2, LSM11, BIRC6, INO80C, CLINT1, CASS4, CRACD, NCBP3, GSS, PLEKHN1, GON4L, TBKBP1, RILPL2, PPM1H, SYNJ1, DCLK2, CT83, ERMP1, RARA, CRTC1, REXO1,
CADPS, BAIAP2L2, WAC, CAMSAP3, HNRNPL, NFATC1, RALBP1, ITPKB, ZFPL1, SOBP, SCRIB, FAAP100, RGS3, RFTN1, DOCK6, GIGYF2, TRIP12, PLEKHA4, MTUS1, RTKN, CCDC6, WDR4, GRAMD1B, CBARP, ZNF777,
MORC2, SLBP, KCNH2, CNOT12, XAF1, PDZD2, ELL, METTL14, SF1, WIPF1, ZC3H13, DST, KANK3, DNAAF2, SIRT6, SNIP1, WRNIP1, ZNF408, SRRM2, FOXO1, MAP2K1, THRAP3, EZHIP, CENPA, ACIN1,
GJA1, ARID1A, CEP350, P3H3, RERE, CLK3, CCDC85A, TAOK1, ZC3H18, CDC20, MTCL1, ZZZ3, PPIG, NHS, MPLKIP, USP20, MKI67, H2BC3, GAS2L1, MEF2D, MAP7D1, DGAT1, TROAP, BCL7C, ZBTB37,
CPOX, LIMK2, SETD2, FRMD4B, DROSHA, RLF, PPP1CB, NCOR2, LRBA, PHLDB1, LRRC41, SH2B3, PNISR, CDC42EP1, SPECC1, CRKL, AKAP13, IQCC, PAN3, CUL9, CDK5RAP2, TFAP2A, HOXD9, KIFC2, LATS1,
TPR, PPP1R9B, CEP89, RNF5, MATR3, PAGE2, FANCE, HIVEP2, NCOA5, SRSF3, CIT, FBRS, NACAD, PRDM1, APC2, KMT2D, CSTPP1, APC, GATA3, GIGYF1, ACSS2, ZEB2, ANKRD17, BCLAF3, TASOR,
CDC42BPG, SPN, LNPK, AATF, MVB12B, BCL3, PCYT1A, TJP3, KMT2B, PAPOLA, SRSF7, RASGRP2, TNRC18, PKN3, PHRF1, KCNAB2, TNS1, MAST2, HAUS8, H1-4, MACF1, MAP1S, NKD1, PERM1, SUPT16H,
MAFA, USP36, SETDB2, BAG3, AMPH, DLGAP4, NSMCE4A, NSFL1C, CDC73, NKX2-5, CGNL1
